Organism: Mus musculus
Source: Mouse Genome Informatics, Mammalian Phenotype annotations of single-gene genotypes

Genes whose perturbation gives this phenotype (32):
- Aifm1 (apoptosis-inducing factor, mitochondrion-associated 1): Aifm1<Hq>/Aifm1<Hq> PMID:15933268; Aifm1<Hq>/Y PMID:15933268
- Alkbh7 (alkB homolog 7): Alkbh7<tm1.1Klng>/Alkbh7<tm1.1Klng> PMID:32795389
- Apod (apolipoprotein D): Apod<tm1Bres>/Apod<tm1Bres> PMID:24082102
- Becn1 (beclin 1, autophagy related): Becn1<tm1Blev>/Becn1<tm1Blev> PMID:21737790
- Camk2n1 (calcium/calmodulin-dependent protein kinase II inhibitor 1): Camk2n1<em1Lyg>/Camk2n1<em1Lyg> PMID:33746041
- Cd74 (CD74 antigen (invariant polypeptide of major histocompatibility complex, class II antigen-associated)): Cd74<tm1Eae>/Cd74<tm1Eae> PMID:24983315
- Cirbil (cardiac injury related BCLAF1-inhibiting lncRNA): Cirbil<em1Cya>/Cirbil<em1Cya> PMID:33483496
- Creg1 (cellular repressor of E1A-stimulated genes 1): Creg1<tm1Yal>/Creg1<+> PMID:27840305
- Fgf2 (fibroblast growth factor 2): Fgf2<tm1Doe>/Fgf2<tm1Doe> PMID:17872976
- Gdf15 (growth differentiation factor 15): Gdf15<tm1Sjl>/Gdf15<tm1Sjl> PMID:16397141
- Gsk3b (glycogen synthase kinase 3 beta): Gsk3b<tm1Dral>/Gsk3b<tm1Dral> PMID:21737790; Gsk3b<tm1Grc>/Gsk3b<+> PMID:21737790
- Hmox1 (heme oxygenase 1): Hmox1<tm1Ysh>/Hmox1<+> PMID:11273999
- Il10 (interleukin 10): Il10<tm1Cgn>/Il10<tm1Cgn> PMID:11406467
- Kit (Kit proto-oncogene receptor tyrosine kinase): Kit<W>/Kit<W-v> PMID:16467148
- Laptm4b (lysosomal-associated protein transmembrane 4B): Laptm4b<em1Huty>/Laptm4b<em1Huty> PMID:32693673
- Lims2 (LIM and senescent cell antigen like domains 2): Lims2<tm1.1Chen>/Lims2<tm1.1Chen> PMID:19652092
- Mapk1 (mitogen-activated protein kinase 1): Mapk1<tm1Melo>/Mapk1<+> PMID:15096454
- Mif (macrophage migration inhibitory factor (glycosylation-inhibiting factor)): Mif<tm1Dvd>/Mif<tm1Dvd> PMID:24983315
- Mir214 (microRNA 214): Mir214<tm1.1Eno>/Mir214<tm1.1Eno> PMID:22426211
- Mydgf (myeloid derived growth factor): Mydgf<tm1Kcw>/Mydgf<tm1Kcw> PMID:25581518
- Nol3 (nucleolar protein 3 (apoptosis repressor with CARD domain)): Nol3<tm1Rvh>/Nol3<tm1Rvh> PMID:16505176
- Nos2 (nitric oxide synthase 2, inducible): Nos2<tm1Mrl>/Nos2<tm1Mrl> PMID:14747298
- Nt5e (5' nucleotidase, ecto): Nt5e<tm1Lft>/Nt5e<tm1Lft> PMID:17353435
- Pkn1 (protein kinase N1): Pkn1<tm1Ajmc>/Pkn1<tm1Ajmc> PMID:29045568
- Prkce (protein kinase C, epsilon): Prkce<tm1Bsca>/Prkce<tm1Bsca> PMID:12160964
- Pten (phosphatase and tensin homolog): Pten<tm1.1Yxy>/Pten<tm1.1Yxy> PMID:29969932
- Sod1 (superoxide dismutase 1, soluble): Sod1<tm1Dkd>/Sod1<tm1Dkd> PMID:10679476
- Stat1 (signal transducer and activator of transcription 1): Stat1<tm1Rds>/Stat1<tm1Rds> PMID:12223448
- Tgm2 (transglutaminase 2, C polypeptide): Tgm2<tm1Gml>/Tgm2<tm1Gml> PMID:16528383
- Thbd (thrombomodulin): Thbd<tm2.1Emc>/Thbd<tm2.1Emc> PMID:12208873
- Tsc2 (TSC complex subunit 2): Tsc2<tm1Jusa>/Tsc2<+> PMID:21737790
- Ywhaq (tyrosine 3-monooxygenase/tryptophan 5-monooxygenase activation protein theta): Ywhaq<Gt(RRR746)Byg>/Ywhaq<+> PMID:17145769

Phenotype: increased myocardial infarct size
increased size of necrotic area of the myocardium resulting from a sudden insufficiency of arterial or venous blood supply due to emboli, thrombi or mechanical factors
Identifier: MP:0003037
Synonyms: increased myocardium infarct size
Parent terms: is a increased susceptibility to myocardial ischemic injury
